Organism: Homo sapiens
Source: Probes & Drugs

Targets (5):
- NPC1 (NPC intracellular cholesterol transporter 1): biochemical pActivity 5.75
- RAB9A (RAB9A, member RAS oncogene family): biochemical pActivity 6.0
- PHKA2 (phosphorylase kinase regulatory subunit alpha 2): biochemical pActivity 5.1
- MAPT (microtubule associated protein tau): biochemical pActivity 5.15
- SMN1 (survival of motor neuron 1, telomeric): biochemical pActivity 4.7

Compound: PD228756
